Organism: Homo sapiens
Source: Harmonizome dataset MotifMap Predicted Transcription Factor Targets
Set type: transcription factor
Association: target gene-transcription factor associations predicted using known transcription factor binding site motifs
Measurement: association by computational motif search

Genes (30):
- FGF8 (fibroblast growth factor 8)
- ATP6V1B1 (ATPase H+ transporting V1 subunit B1)
- SMARCAD1 (SNF2 related chromatin remodeling ATPase with DExD box 1)
- CYTH2 (cytohesin 2)
- KALRN (kalirin RhoGEF kinase)
- NOC2L (NOC2 like nucleolar associated transcriptional repressor)
- DISP3 (dispatched RND transporter family member 3)
- IRX5 (iroquois homeobox 5)
- MITF (melanocyte inducing transcription factor)
- MAPKAP1 (MAPK associated protein 1)
- PDE7B (phosphodiesterase 7B)
- SF1 (splicing factor 1)
- DACT1 (dishevelled binding antagonist of beta catenin 1)
- ADGRL2 (adhesion G protein-coupled receptor L2)
- TEX41 (testis expressed 41)
- LMO3 (LIM domain only 3)
- MIR1915 (microRNA 1915)
- CADM1 (cell adhesion molecule 1)
- SFXN5 (sideroflexin 5)
- TLE4 (TLE family member 4, transcriptional corepressor)
- TFAP2A (transcription factor AP-2 alpha)
- THTPA (thiamine triphosphatase)
- DLGAP4 (DLG associated protein 4)
- ITPR3 (inositol 1,4,5-trisphosphate receptor type 3)
- MARCKS (myristoylated alanine rich protein kinase C substrate)
- TMEM178A (transmembrane protein 178A)
- COL1A2 (collagen type I alpha 2 chain)
- CASP7 (caspase 7)
- LEMD2 (LEM domain nuclear envelope protein 2)
- IRX6 (iroquois homeobox 6)

Gene list: CART1
